Mature olfactory sensory neuron(OSN), Main olfactory epithelia
Mus musculus, CellMarker 2.0

Papers: Spatial transcriptomic reconstruction of the mouse olfactory glomerular map suggests principles of odor processing. Nature neuroscience 2022 (PMID 35314823)
Tissue: Main olfactory epithelia
Condition: normal

Marker genes (2):
- Omp (olfactory marker protein): experiment (PMID 35314823)
- Cnga2 (cyclic nucleotide gated channel alpha 2): experiment (PMID 35314823)
